Gene set: Oculomotor apraxia Cogan type
Species: Homo sapiens
Database: Enrichr library Rare Diseases GeneRIF ARCHS4 Predictions
Set type: genes associated with a disease
Resource: https://www.ncbi.nlm.nih.gov/gene/about-generif

Genes (200):
ACIN1, ADGRL1, ANKRD11, ANKRD66, ARHGAP33, ARHGAP39, ARSDP1, ATAD3A, ATXN2L, AURKA, AURKB, BAG6, BCL7A, BCOR, BUB1, CABIN1, CAD, CBX2, CCAR2, CCP110, CDC25A, CDC7, CDK16, CDK5RAP2, CELF1,
CEP131, CEP85, CFAP144, CFAP276, CHAF1A, CHD4, CHERP, CHTF18, CIMAP3, CIT, CLXN, CNOT3, CPSF1, CPSF7, CROCC, DAZAP1, DCAF15, DDX11, DDX54, DHFR, DHX30, DNAH10, DNMT1, DRC1, DYNC2I2,
E2F1, EEF2, EHMT2, EIF3C, EP400, ESPL1, FANCI, FBXL19, FUS, GCN1, GTF3C1, HCFC1, HCG22, HERC2, HNRNPA3, HNRNPD, HNRNPL, HNRNPM, HNRNPU, HNRNPUL1, HOATZ, HTT, IFT140, ILF3, INCENP,
INTS1, ISYNA1, KDM5C, KHSRP, KIFC1, KMT2B, LCA5, LIG1, LMNB1, LMNB2, MAZ, MCM2, MCM3, MCM3AP, MCM4, MCM5, MCM7, MDC1, MDN1, MED25, MTA1, MTOR, MYBBP1A, MYBL2, NCAPD2,
NCAPD3, NCAPG2, NOC2L, NSD2, NUP153, NUP205, NUP210, PCDHGB3, PCNT, PELP1, PI4KA, PKD1P1, PKMYT1, POLD1, POLE, POLR1A, POLR2A, POLRMT, POM121, PPM1G, PPP5C, PPP6R1, PRKDC, PRMT1, PRPF19,
PRPF8, PRR12, PRRC2A, PRRC2B, PTBP1, PTOV1, RAC3, RANGAP1, RBM10, RBM14, RCC2, RNF40, ROPN1L, RP11-108K3.5, RUVBL1, SAFB, SBF1, SEC11A, SETD1A, SF1, SF3A1, SF3A2, SH3GLB2, SMARCA4, SMARCB1,
SMARCC1, SMARCD1, SMC1A, SMG5, SMG7, SMPD4, SNAPC4, SNRNP200, SNRNP70, SOCS7, SPINDOC, SRCAP, SREBF2, SRRM2, SRRT, SSRP1, STRN4, SUGP2, SYMPK, SYNGAP1, SYNJ2BP, TACC3, TBCD, TCF20, TCF3,
TCOF1, TEKT1, THOP1, TICRR, TNPO2, TP73, TPGS2, TRAP1, TRIM28, TRRAP, TUBB4B, U2AF2, UBA1, UBE2O, UBTF, UPF1, URM1, VARS1, WDR5, WDR62, WDR90, YLPM1, ZMYM3, ZMYND10, ZNF69
